Organism: Homo sapiens
Source: GenCC gene-disease validity submissions

Genes (1):
- CYP7B1 (cytochrome P450 family 7 subfamily B member 1): strong (autosomal recessive, Ambry Genetics); strong (autosomal recessive, Labcorp Genetics (formerly Invitae)) PMID:9802883 PMID:18252231; supportive (autosomal recessive, Orphanet) PMID:9802883

Disease: congenital bile acid synthesis defect 3
Identifier: MONDO:0013439
